# skeletal muscle cell proliferation (GO:0014856)

Organism: Mus musculus
Source: miEAA, GO Annotations indirect mature

microRNAs (17):
mmu-miR-126a-5p, mmu-miR-17-5p, mmu-miR-190a-5p, mmu-miR-1912-3p, mmu-miR-210-3p, mmu-miR-297a-5p, mmu-miR-29a-3p, mmu-miR-29b-3p, mmu-miR-29c-3p, mmu-miR-324-3p, mmu-miR-344d-3p, mmu-miR-344e-3p, mmu-miR-410-3p, mmu-miR-425-5p, mmu-miR-669a-3-3p, mmu-miR-669a-3p, mmu-miR-669o-3p
